Gene list: MP_INCREASED_ACUTE_PHASE_PROTEIN_LEVEL
Species: Mus musculus
Database: MSigDB 2026.2.Mm, Mammalian Phenotype Ontology
Description: increase in the normal levels of the series of proteins found in the blood shortly after infection and which participate in the early phases of host defense against infection
Exact source: MP:0014499

Members (6):
Lif Ptpn6 Hrg Plg Bmal1 Il1rn
